Organism: Bos taurus
Source: Gene Ontology annotations
Aspect: biological process
Evidence codes: IEA electronic annotation; ISS sequence or structural similarity

Genes annotated directly (1):
- TGM2 (transglutaminase 2): involved in, IEA; ISS

GO term: cellular response to serotonin
Any process that results in a change in state or activity of a cell (in terms of movement, secretion, enzyme production, gene expression, etc.) as a result of a serotonin stimulus.
Identifier: GO:1904015
Parent terms: is a cellular response to monoamine stimulus; is a cellular response to oxygen-containing compound; is a response to serotonin
